Organism: Candida albicans SC5314
Source: Gene Ontology annotations
Aspect: cellular component
Evidence codes: IEA electronic annotation

Genes annotated directly (1):
- YPT31 (Rab family GTPase): located in, IEA

GO term: cleavage furrow leading edge
The 'trough' of the cleavage furrow. This is the part of the cleavage furrow closest to the contractile ring.
Identifier: GO:0090689
Parent terms: is a cellular anatomical structure; part of cleavage furrow
